Organism: Rattus norvegicus
Source: miRDB v6.0
Method: targets predicted by MirTarget, scored from 50 to 100; a score above 80 is most likely real

Predicted targets, score 80 to 90 (1):
Szrd1

Predicted targets, score 90 to 100 (1):
Coq10b

microRNA: rno-miR-551b-3p
